Zbtb16 (zinc finger and BTB domain containing 16)
Mus musculus, DoRothEA, low-confidence levels D and E

Confidence scale: A (highest, curated) to E (lowest, predicted from motifs or co-expression)

Confidence D, negative mode of regulation (3):
- Bid (BH3 interacting domain death agonist)
- Bcl2 (B cell leukemia/lymphoma 2)
- Ccna2 (cyclin A2)

Confidence D, positive mode of regulation (16):
Yod1 Id2 Myc Gfi1 Rbpj Banp Sox9 Bcas3 Crabp1 Cxcr4 Lef1 Slc25a42 Cebpa Hnrnpl Thada Rps19
